Cell type: Paneth cells
Species: Homo sapiens
Database: PanglaoDB
Organ: GI tract
Germ layer: Endoderm

Canonical markers (38):
KLF15, NOD2, KCNN4, RIPK2, DLL1, GUCA2B, WNT3, MUC2, MMP7, PRSS1, AGR2, CFD, DEFA3, WNT9B, LGR4, LYZ, PNLIPRP2, TLR9, ATG16L1, CTNNB1, GPX2, MPTX1, FABP4, DEFA1, ITLN1,
CSF2, TLR5, DMBT1, TM4SF20, ADIPOQ, DLL4, GUCA2A, PLA2G2A, IL4R, RAP1A, REG3G, DEFA5, DEFA6

Other markers (4):
- CLCA1 (chloride channel accessory 1)
- LGALS2 (galectin 2)
- RETNLB (resistin like beta)
- SPINK4 (serine peptidase inhibitor Kazal type 4)
